Pontoporia blainvillei: curated Gene Ontology annotations
Source: UniProt-GOA
Evidence codes: ISS sequence or structural similarity

mitochondrial inner membrane (cellular component, GO:0005743)
- MT-ND4L (NADH-ubiquinone oxidoreductase chain 4L): located in, ISS
- MT-CYB (Cytochrome b): located in, ISS

respiratory chain complex I (cellular component, GO:0045271)
- MT-ND4L: part of, ISS

NADH dehydrogenase (ubiquinone) activity (molecular function, GO:0008137)
- MT-ND4L: enables, ISS
